# ascites

Organism: Mus musculus
Source: TISSUES (Jensen lab), knowledge channel; confidence from 1 to 5
Aspect: BrendaTissueOBO

Accumulation of serous fluid in the spaces between tissues and organs in the cavity of the abdomen.

Genes annotated directly (1):
- Apex1 (apurinic/apyrimidinic endonuclease 1): confidence 4, UniProtKB-RC

Identifier: BTO:0000091
Parent terms: part of abdomen
